Organism: Canis lupus familiaris
Source: Gene Ontology annotations
Aspect: biological process
Evidence codes: IBA biological aspect of ancestor; IEA electronic annotation

Genes annotated directly (1):
- DHPS (deoxyhypusine synthase): involved in, IBA; IEA

Further genes annotated to more specific terms (3):
AMD1, PAOX, SRM

GO term: spermidine metabolic process
The chemical reactions and pathways involving spermidine, N-(3-aminopropyl)-1,4-diaminobutane.
Identifier: GO:0008216
Synonyms: spermidine metabolism
Parent terms: is a polyamine metabolic process
Child terms with annotated genes: spermidine biosynthetic process (2); spermidine catabolic process (1)
